# TG(18:2(9Z,12Z)/22:5(4Z,7Z,10Z,13Z,16Z)/22:5(7Z,10Z,13Z,16Z,19Z))

Organism: Homo sapiens
Source: Harmonizome dataset HMDB Metabolites of Enzymes
Set type: metabolite
Association: protein-metabolite associations by manual literature curation
Measurement: association by literature curation

Genes (34):
- APOA1 (apolipoprotein A1)
- APOA4 (apolipoprotein A4)
- APOA5 (apolipoprotein A5)
- APOB (apolipoprotein B)
- APOC3 (apolipoprotein C3)
- APOE (apolipoprotein E)
- CD36 (CD36 molecule (CD36 blood group))
- CEL (carboxyl ester lipase)
- CES1 (carboxylesterase 1)
- CETP (cholesteryl ester transfer protein)
- CPT1A (carnitine palmitoyltransferase 1A)
- CPT1B (carnitine palmitoyltransferase 1B)
- CPT2 (carnitine palmitoyltransferase 2)
- DGAT1 (diacylglycerol O-acyltransferase 1)
- DGAT2 (diacylglycerol O-acyltransferase 2)
- LIPA (lipase A, lysosomal acid type)
- LIPC (lipase C, hepatic type)
- LIPE (lipase E, hormone sensitive type)
- LIPF (lipase F, gastric type)
- LIPG (lipase G, endothelial type)
- LPL (lipoprotein lipase)
- MGLL (monoglyceride lipase)
- MOGAT1 (monoacylglycerol O-acyltransferase 1)
- MOGAT2 (monoacylglycerol O-acyltransferase 2)
- MOGAT3 (monoacylglycerol O-acyltransferase 3)
- MTTP (microsomal triglyceride transfer protein)
- P4HB (prolyl 4-hydroxylase subunit beta)
- PLB1 (phospholipase B1)
- PNLIP (pancreatic lipase)
- PNLIPRP1 (pancreatic lipase related protein 1)
- PNLIPRP2 (pancreatic lipase related protein 2 (gene/pseudogene))
- PNPLA3 (patatin like domain 3, 1-acylglycerol-3-phosphate O-acyltransferase)
- PNPLA4 (patatin like domain 4, phospholipase and triacylglycerol lipase)
- SLC27A1 (solute carrier family 27 member 1)

Link: http://www.hmdb.ca/metabolites/HMDB52738
